Resting memory B cell, Blood
Homo sapiens, CellMarker 2.0

Papers: Changes in B Cell Pool of Patients With Multibacillary Leprosy: Diminished Memory B Cell and Enhanced Mature B in Peripheral Blood. Frontiers in immunology 2021 (PMID 34621273)
Tissue: Blood
Condition: normal

Marker genes (3):
- CR2 (complement C3d receptor 2): reported as CD21; experiment (PMID 34621273)
- CD19 (CD19 molecule): experiment (PMID 34621273)
- CD27 (CD27 molecule): experiment (PMID 34621273)
